microRNA set: NONHSAG046846
Species: Homo sapiens
Database: miEAA, NPInter mature

microRNAs (8):
- hsa-miR-106a-3p
- hsa-miR-106b-3p
- hsa-miR-20b-3p
- hsa-miR-212-5p
- hsa-miR-519d-3p
- hsa-miR-526b-3p
- hsa-miR-532-3p
- hsa-miR-93-3p
